# plus-end-directed microtubule motor activity

Organism: Caenorhabditis elegans
Source: Gene Ontology annotations
Aspect: molecular function
Evidence codes: IBA biological aspect of ancestor; IDA direct assay; IEA electronic annotation; ISS sequence or structural similarity

A motor activity that generates movement along a microtubule toward the plus end, driven by ATP hydrolysis.

Genes annotated directly (5):
- bmk-1 (Kinesin-like protein): enables, IBA; ISS PMID:15548597
- osm-3 (Osmotic avoidance abnormal protein 3): enables, IDA PMID:17000874; IBA
- unc-104 (Kinesin-like protein unc-104): enables, IDA PMID:10220328; IDA PMID:11356862; IDA PMID:19880746; IDA PMID:21569846; 2 more
- unc-116 (Kinesin heavy chain): enables, IDA PMID:21569846; IBA
- zen-4 (Kinesin-like protein): enables, IDA PMID:15282614; ISS PMID:9693365

Identifier: GO:0008574
Synonyms: ATP-dependent microtubule motor activity, plus-end-directed; ATP-dependent plus-end-directed microtubule motor activity; microtubule motor activity, plus-end-directed; plus-end-directed ATP-dependent microtubule motor activity
Parent terms: is a microtubule motor activity
